# PMC6718618-41467 2019 11906 MOESM5 ESM.xls-Sheet0-Supplementary Data Upstream Regulators Of Genes Up-Regulated In Tumor T Cells Compared To LN T Cells

Organism: Homo sapiens
Source: Enrichr library Rummagene signatures
Set type: gene sets mined from supplementary tables of open-access papers
Resource: https://rummagene.com/

Labelled up (393):
PGF, IFNE, NFATC1, EPAS1, ADORA3, CD5, ESRRG, CEBPD, ESR1, IRF3, CEBPA, XBP1, TNFSF11, IL3, IRF5, SAA1, SMAD3, TLR7, ETS2, HSPD1, RET, MAPK7, CREB1, BTC, PCYT1A,
SREBF2, NFKB1, STAT4, NR6A1, ITGA5, TREM1, LTF, IL1A, PRKCZ, PTH, ASXL2, EIF2AK2, CXCL1, RND3, C6, PRKCD, HRG, SELPLG, BMP7, TGFBR1, EGFR, CTNNB1, SP1, HOXD3, ETV1,
MED1, TICAM1, PTHLH, LTB4R, KRT17, IGF2, TBX21, IFNA14, EGR2, CSHL1, EP300, JAG1, FGF2, VEGFA, SUMO3, MAP3K1, TGFA, OSM, MYD88, MAPK3, WNT3A, NCF1B, MAPK9, STAT5B, NFAT5,
IGF1, FOXO3, KITLG, CAMK4, TWIST1, IRF8, CD244, TBXT, SUMO2, MAPK8, SPP1, C5, PLG, NR3C2, PLAU, PLAUR, ERG, TRAF3IP2, GDF2, MAP3K5, NGF, TRPV4, TNIP1, GPER1, F2RL1,
CSF3, RAC1, YAP1, IFNA6, ALB, MAPKAPK2, NCF1, BMX, CXCL12, SOAT1, IL17A, FLT3LG, AKT1, TLR4, BRD4, TGFB2, ANGPT2, ETS1, IL1B, FN1, SRF, PPP3CA, ARNT, MAPK11, IL17F,
IFNA2, WT1, PRL, CXCL2, HNF4A, IFNA21, F2, MBD2, SMARCA4, MAP3K8, AGT, TCF7L2, STAT5A, ATF2, TP53, GNA12, SREBF1, RLIM, TNF, CCL2, DOCK8, MAP2K4, FOXC2, CSF1R, IFNA1,
MYB, TLR5, ATF4, TRADD, TNFSF12-TNFSF13, CAMP, STAT1, IGF2BP1, LIF, SPIB, MET, RAF1, IFNA16, PRKCA, PRKD1, MARK2, IRAK4, SMARCD3, MIF, FOXL2, ZC3H14, RIPK2, PTPRJ, ECSIT, HMGB1,
PGR, CFB, BAG1, TGFBR2, HGF, PIK3R1, BRD2, GAST, S100A8, TLR2, BMP2, NFKBIA, PYHIN1, IL2, NR5A2, NOTCH3, FGF4, LHCGR, VGLL3, NOD2, IFNA4, IL10, TNFSF10, EGF, IL7,
PPP1R13L, FOXO1, PAX7, MEIS1, IL13, IFNA8, GH1, CEBPB, EDN1, PPARG, NEDD9, SMAD1, SYVN1, CD38, RETN, CSH1, JUNB, TBK1, GNAQ, TGM2, TYROBP, CREBBP, IL4, F2R, YBX1,
S1PR2, HOXA7, CRH, ALOX15, KLF4, CCL5, PPP2CA, IGFBP2, GNRH1, CNTF, RELA, TNFRSF1A, SAMSN1, LIMS2, VIPR1, IRF1, TFEB, IL18, IFNA13, AGER, PTK2, HOXC6, IL11RA, STAT3, ELK1,
SRC, CSF2, PDGFC, EDNRA, CDX2, FGF10, PF4, OLR1, BID, TP63, LEP, STING1, POU5F1B, PLCE1, PPM1A, MTPN, TNFSF12, FOS, POU5F1, NCF1C, IL5, LAMA5, IFNA17, GAB2, TET2,
BMP6, IFNA5, ADRB3, IL17RA, IL27, ITK, JAK2, RPS6KA5, AR, CCN1, RETNLB, NFE2L2, CEBPE, TAC4, FGF7, CD44, JUN, SHH, TLR3, GH2, GIP, STAT6, SEMA7A, CD40LG, THPO,
PTGS2, SCAP, IFNG, REL, APP, CD14, IFNA7, IL21, SMAD4, TNNI3, IL15, LTA, RXRA, NFATC2, IL12B, IKBKG, RGS1, WNT1, NTRK2, CTSG, IRF6, CD40, TGFB1, MOG, PPIF,
KMT2A, TGFB3, MITF, CSH2, PAF1, CHUK, GAB4, SQSTM1, PDGFB, NOS2, ARHGAP21, TLR8, IKBKB, MKNK1, PTGES3, PF4V1, EPHB1, SPI1, ALOX12, S1PR1, MAP3K14, IFNA10, PRKCE, MNDA, TMPO,
CSF1, TAC1, C3, CNR1, GRP, SMAD2, FCGR2A, ERBB2, CXCL3, PLAG1, F3, ELANE, IL6R, HIF1A, TYR, SMARCB1, C5AR1, CCN2, TLR9, CCR5, MAP2K3, NRG1, F7, RIGI, GLI1,
SASH1, SP3, CYP2E1, SAA2, FGFR1, SOX4, AREG, MAPK14, EGR1, MAP2K1, PRKACA, BTK, MSTN, IL6, AMH, HTT, S100A9, GNAI3

Study: PMC6718618
